Hsp70 protein binding
Mus musculus, miEAA, miRPathDB GO Molecular function mature

microRNAs (1):
- mmu-miR-33-5p
